MP_ABNORMAL_CELL_CHEMOTAXIS
Mus musculus, MSigDB 2026.2.Mm, Mammalian Phenotype Ontology

any anomaly in the directed movement of a motile cell guided by a specific chemical concentration gradient; movement may be towards a higher concentration (positive chemotaxis) or towards a lower concentration (negative chemotaxis)

Exact source: MP:0011518

Members (117):
Capg, Plau, Slc37a4, Traf3ip2, Mdk, Rock1, Tmem102, Lsp1, Angptl2, Ccr3, Marco, Mmp28, Cdkn1a, Ptk2b, Mpp1, Cd36, Inpp5d, Adm2, Camp, Spp1, B4galt1, Pik3r5, Il4ra, Pla2g10, Dock11,
Gmfg, Alox5, Npr1, Ptges, Il33, Selenok, Lgals3, Ninj1, Fpr2, Glb1, Prex1, Ndrg2, Wasl, Mcoln2, Plec, Csf1, Ccr7, Gsn, Rasgrp4, Tlr4, Arpc3, Vdr, Csf2, Trpv2, Myo9b,
Fcer2a, Csf3r, Dock10, Litaf, Pon2, Flt3l, Il18, Tpsb2, Il1r1, Cx3cr1, Cxcr4, Mmp7, Selplg, Cd163, Cav1, Ccr2, Foxo6, Cd47, Hpse, Cd69, Ccr5, Plcg2, Ccl2, Nlrp12, Cnn2,
Rel, Pde4b, Serpinb1a, Ager, Rac2, Ifng, Rab13, Nckap1l, Gpr132, Fscn1, Git2, Dock2, Pdgfra, Cxcr3, Ptn, Ccrl2, Itgb3, Tax1bp1, Plgrkt, Fpr1, Flt1, Cxcr2, Pik3cg, Cmklr1, Stat6,
Pde4d, Mpz, Actn4, Arhgap45, Arhgef7, Selp, Usp6nl, Nfkb2, Smad3, Wdr1, Ffar2, Vcam1, Myo1f, Flot1, S100a4, Ltb4r1, Itga4
